immune system development (GO:0002520)
Mus musculus, miEAA, GO Annotations indirect mature

microRNAs (40):
- mmu-miR-27a-3p
- mmu-miR-3098-3p
- mmu-miR-1199-5p
- mmu-miR-15a-5p
- mmu-miR-23b-5p
- mmu-miR-503-5p
- mmu-miR-466p-5p
- mmu-miR-429-3p
- mmu-miR-1904
- mmu-miR-301b-3p
- mmu-miR-24-3p
- mmu-miR-449a-5p
- mmu-miR-27b-3p
- mmu-miR-181a-5p
- mmu-miR-466k
- mmu-miR-195a-5p
- mmu-miR-1187
- mmu-miR-466d-5p
- mmu-miR-140-5p
- mmu-miR-709
- mmu-miR-204-5p
- mmu-miR-324-3p
- mmu-miR-23b-3p
- mmu-miR-1894-5p
- mmu-miR-136-5p
- mmu-miR-466e-5p
- mmu-miR-34a-5p
- mmu-miR-298-5p
- mmu-miR-466i-5p
- mmu-miR-7b-5p
- mmu-miR-210-3p
- mmu-miR-344g-3p
- mmu-miR-340-5p
- mmu-miR-497a-5p
- mmu-miR-466a-5p
- mmu-miR-3105-3p
- mmu-miR-129-5p
- mmu-miR-16-5p
- mmu-miR-153-3p
- mmu-miR-466l-5p
